Organism: Homo sapiens
Source: Enrichr library PFOCR Pathways 2023
Set type: genes read from a pathway figure of a published paper
Resource: https://pfocr.wikipathways.org/

Genes (10):
MCU, STIM1, HTRA2, PLCG1, ORAI1, BAX, BAD, FADD, BID, EGFR

Gene list: PMC5041197 F7
Study: PMC5041197
